retinitis pigmentosa 106
Rattus norvegicus, Alliance of Genome Resources disease annotations

A retinitis pigmentosa that is charaterized by onset of night blindness and/or loss of peripheral vision in adolescence and that has material basis in heterozygous mutation in the RNU6-9 gene on chromosome 19p13.

Identifier: DOID:0051097
Parent terms: is a autosomal dominant disease; is a retinitis pigmentosa
Evidence codes: IEA electronic annotation

Associated genes (1):
- Rnu6-9 (RNA, U6 small nuclear 9): implicated via orthology, IEA based on RNU6-9 (Hsa)
